GO term: 15-hydroxyicosatetraenoate dehydrogenase activity
Species: Mus musculus
Database: Gene Ontology annotations
Description: Catalysis of the reaction: NAD(P)+ + (15S)-15-hydroxy-5,8,11-cis-13-trans-icosatetraenoate = NAD(P)H + H+ + 15-oxo-5,8,11-cis-13-trans-icosatetraenoate.
Identifier: GO:0047034
Parent terms: is a oxidoreductase activity, acting on the CH-OH group of donors, NAD or NADP as acceptor
Aspect: molecular function
Evidence codes: IEA electronic annotation

Genes annotated directly (1):
- Hpgd (hydroxyprostaglandin dehydrogenase 15 (NAD)): enables, IEA
